GO term: NAD-dependent protein demyristoylase activity
Species: Drosophila melanogaster
Database: Gene Ontology annotations
Description: Catalysis of the reaction: N6-tetradecanoyl-L-lysyl-[protein] + NAD+ + H2O = tetradecanoyl-ADP-D-ribose + L-lysyl-[protein] + nicotinamide.
Identifier: GO:0140773
Parent terms: is a acyltransferase activity, transferring groups other than amino-acyl groups
Aspect: molecular function
Evidence codes: IEA electronic annotation

Genes annotated directly (1):
- Sirt2 (Sirtuin 2): enables, IEA
